Phenotype: gonad
Species: Danio rerio
Database: ZFIN single-gene phenotypes, by affected structure or process
Description: The part of the reproductive system that produces and releases eggs (ovary) or sperm (testis).
Identifier: ZFA:0000413
Synonyms: gonads
Parent terms: is a anatomical entity; is a cavitated compound organ; part of reproductive system; part of pleuroperitoneal region
Child terms with annotated genes: ovary (102); testis (99); oogonia (2)
Aspect: zebrafish anatomy

Genes whose perturbation gives this phenotype (31):
- bmpr2a (bone morphogenetic protein receptor type 2a): (hypertrophic) bmpr2a<umo25/umo25> (AB) ZDB-PUB-201020-25; (increased weight) bmpr2a<umo25/umo25> (AB) ZDB-PUB-201020-25
- cyp11a1.2 (cytochrome P450 family 11 subfamily A member 1, tandem duplicate 2): (increased weight) cyp11a1.2<ihb317/ihb317> (AB) ZDB-PUB-211222-9
- dazl (deleted in azoospermia like): (lacks all parts of type germ line cell) dazl<ae57/+>; dazl<mu12/+> ZDB-PUB-210317-5
- ddx4 (DEAD-box helicase 4): (absent) ddx4<sa6158/sa6158> ZDB-PUB-140927-6; (decreased amount) ddx4<sa6158/sa6158> ZDB-PUB-140927-6; (decreased size) ddx4<sa6158/sa6158>; uc1Tg ZDB-PUB-140927-6; 2 more
- dmrt1 (doublesex and mab-3 related transcription factor 1): (absent) dmrt1<uc27/uc27> (AB) ZDB-PUB-161215-23; (mislocalised) dmrt1<uc27/uc27> (AB) ZDB-PUB-161215-23
- dnd1 (DND microRNA-mediated repression inhibitor 1): (absent) WT + MO1-dnd1 ZDB-PUB-161215-23; (absent) dnd1<ma6/ma6> ZDB-PUB-170722-1
- fgf24 (fibroblast growth factor 24): (disorganized) fgf24<uc47/uc47>; uc02Tg; uc46Tg ZDB-PUB-170906-1; (germ line cell decreased amount) fgf24<uc47/uc47>; uc02Tg; uc46Tg ZDB-PUB-170906-1
- figla (folliculogenesis specific bHLH transcription factor): (cell decreased size) figla<umo14/umo14> (AB) ZDB-PUB-180906-10; (has fewer parts of type ovarian follicle stage II) figla<umo14/umo14> (AB) ZDB-PUB-180906-10
- foxl2a (forkhead box L2a): (increased amount) foxl2a<ihb172/ihb172> (AB) ZDB-PUB-170215-4
- foxl2b (forkhead box L2b): (increased amount) foxl2b<ihb173/ihb173> (AB) ZDB-PUB-170215-4
- foxp3a (forkhead box P3a): (decreased amount) foxp3a<ihb419/ihb419> (AB) ZDB-PUB-201215-4; (apoptotic) foxp3a<ihb419/ihb419> (AB) ZDB-PUB-201215-4; (increased amount) foxp3a<ihb419/ihb419> (AB) ZDB-PUB-201215-4
- galt (galactose-1-phosphate uridylyltransferase): (CDP-ribitol increased amount) galt<zf2029/zf2029> ZDB-PUB-200524-9; (CDP-ribitol increased amount) galt<zf2028/zf2028> ZDB-PUB-200524-9
- hexb (hexosaminidase subunit beta): (hexosaminidase activity decreased process quality) hexb<re04/re04> ZDB-PUB-190530-9; (oligosaccharide increased amount) hexb<re04/re04> ZDB-PUB-190530-9
- myoc (myocilin): (absent) myoc<ucl2/ucl2> (AB) ZDB-PUB-210213-9; (apoptotic process increased process quality) myoc<ucl2/ucl2> (AB) ZDB-PUB-210213-9
- nobox (NOBOX oogenesis homeobox): (decreased size) nobox<umo36/umo36> (AB) ZDB-PUB-220215-12
- npc2.1 (NPC intracellular cholesterol transporter 2, tandem duplicate 1): (decreased amount) npc2.1<waw302/waw302> (TL) ZDB-PUB-210515-9
- nr0b1 (nuclear receptor subfamily 0, group B, member 1): (cell population proliferation decreased occurrence) nr0b1<zf716/zf716> (AB) ZDB-PUB-160610-17
- nr5a1a (nuclear receptor subfamily 5, group A, member 1a): (decreased size) nr5a1a<b1388/b1388> ZDB-PUB-210317-11; (spermatocyte decreased amount) nr5a1a<b1388/b1388> ZDB-PUB-210317-11; (sperm absent) nr5a1a<b1388/b1388> ZDB-PUB-210317-11
- nr5a1b (nuclear receptor subfamily 5, group A, member 1b): (undifferentiated) nr5a1b<b1389/b1389> ZDB-PUB-210317-11; (absent) nr5a1b<b1389/b1389> ZDB-PUB-210317-11; (decreased size) nr5a1b<b1389/b1389> ZDB-PUB-210317-11
- piwil1 (piwi-like RNA-mediated gene silencing 1): (morphology) piwil1<fh219/+>; piwil1<fh221/+> ZDB-PUB-070424-3; (apoptotic) piwil1<hu2479/hu2479> ZDB-PUB-070424-3
- prmt5 (protein arginine methyltransferase 5): (decreased amount) prmt5<ihb1994/+>; prmt5<ihb1995/+> (AB) ZDB-PUB-190920-3; (apoptotic) prmt5<ihb1994/ihb1994> (AB) ZDB-PUB-190920-3; (increased amount) prmt5<ihb1994/+>; prmt5<ihb1995/+> (AB) ZDB-PUB-190920-3; 1 more
- rbm46 (RNA binding motif protein 46): (decreased amount) rbm46<zf3601/zf3601> ZDB-PUB-210202-22
- smc1b (structural maintenance of chromosomes 1B): (oogenesis absent process) smc1b<sa24632/sa24632> (TU) ZDB-PUB-210827-4
- tdrd12 (tudor domain containing 12): (germ line cell absent) tdrd12<ihb223/ihb223> ZDB-PUB-170608-4; (decreased amount) tdrd12<ihb223/ihb223> ZDB-PUB-170608-4
- tfam (transcription factor A, mitochondrial): (decreased amount) tfam<nu201/nu201> ZDB-PUB-211015-18
- unm_t30314: (fused with gonad) unm_t30314<t30314> (TU) ZDB-PUB-060606-1
- unm_t30368: (absent) unm_t30368<t30368> (TU) ZDB-PUB-060606-1
- unm_t30420: (fused with gonad) unm_t30420<t30420> (TU) ZDB-PUB-060606-1
- unm_t30448: (fused with gonad) unm_t30448<t30448> (TU) ZDB-PUB-060606-1
- unm_t30471: (decreased size) unm_t30471<t30471> (TU) ZDB-PUB-060606-1
- zar1 (zygote arrest 1): (absent) zar1<gd5/gd5> (TU) ZDB-PUB-161204-2; (absent) zar1<gd6/gd6> (TU) ZDB-PUB-161204-2

Further genes annotated to more specific terms (145):
adad1, adamts9, agrp, ahr2, ambra1a, ambra1b, amh, ankle2, ar, atm, blm, bmp15, bmpr1bb, bmpr2b, bnc2, brca2, brip1, buc, cdc6, cdk1, cdk21, cdt1, cox7a2l, ctns, cygb1,
cyp11c1, cyp17a1, cyp19a1a, dchs1b, ddx5, dio2, dnaaf1, e2f5, egfra, epg5, esr1, esr2a, esr2b, fdx1b, fshb, fshr, gdf9, gh1, gin10, gnav1, gnrh2, gper1, grip2a, gsdf, hbs1l,
hsf5, hwa, igf3, imo, inha, insl3, kif5ba, lamc1, lepr, lhb, lhcgr, lhx4, linc.sox4a, linc.thor, lrif1, macf1a, malat1, meioc, mettl3, mgat1b, mir202, mir34a, mlh1, nanog, nanos2,
nanos3, nedd8, nemp1, nemp2, npm2a, npm2b, oip5-as1, pank2, paqr5a, paqr7a, parn, pax2a, pex2, pgr, pgrmc1, pgrmc2, polg, rag2, rpl12, shank2b, si:ch211-213d14.3, sinhcaf, slbp2, slc39a11, smchd1,
sox3, sphk2, spo11, spx, star, sycp1, sycp2, tdrd6a, tert, tp53, unm_t30313, unm_t30367, unm_t30370, unm_t30371, unm_t30372, unm_t30373, unm_t30405, unm_t30421, unm_t30422, unm_t30449, unm_t30472, unm_t30474, unm_t30475, unm_t30476, unm_t31296,
unm_t31367, unm_t31368, unm_t31370, unm_t31371, unm_t31445, unm_t31448, unm_t31449, unm_t31530, unm_t31531, unm_t31532, unm_t31559, unm_zf3095, vip, vrk1, vtg3, wwtr1, ybx1, ythdc2, zbtb24, zfyve26
